# BL3467 (SUPT6H)

Organism: Homo sapiens
Source: Harmonizome dataset NURSA Protein Complexes
Set type: protein complex
Association: protein-protein complex associations by identification of protein in complex recovered using IP-MS
Measurement: protein complex by immuno-precipitation followed by mass spectrometry

Genes (187):
ABRAXAS1, ACTB, ACTC1, ACTL6A, AIMP2, AKAP8, ALYREF, ANXA1, ANXA2, ARHGEF2, BABAM1, BABAM2, BARD1, BAZ1B, BRAP, BRCC3, BRD7, BRIX1, CAMK2B, CAMK2D, CAMK2G, CCAR1, CCDC88C, CCNK, CDC5L,
CLPB, CSTA, DCD, DDB1, DDX17, DDX21, DHX9, DIDO1, DKC1, DNAJC9, DNM2, DSG1, DSP, EBNA1BP2, EEF1A2, EFTUD2, EIF4A2, EIF4A3, ELOA, ELOC, ENO1, EPRS1, EXOSC10, EXOSC8, EXOSC9,
F3, FAM107B, FIP1L1, GAPDH, GATAD2A, GATAD2B, GTF2I, GTF3C2, GTF3C4, GTF3C5, H1-3, H2AC8, H2BC10, H4C16, HAX1, HCFC1, HDAC1, HDAC2, HELLS, HLTF, HNRNPA1, HNRNPF, HNRNPK, HNRNPM, HNRNPR,
HNRNPU, HNRNPUL1, HP1BP3, HRNR, HSF1, HSF2, HSP90AB1, HSP90B1, HSPA1B, HSPA1L, HSPA5, HSPA6, HSPA8, HSPA9, HSPB1, ILF2, ILF3, JUP, KCTD1, KDM1A, KIF11, KIFC1, KPNA2, LARS1, LMNA,
MATR3, MDC1, MIDEAS, MKI67, MMS22L, MSANTD2, MTA1, MTA2, MVP, NDRG1, NHP2, NONO, NOP10, NPM1, NUCLEOLIN, NUMA1, PCBP2, PCMT1, PEAK1, PFKP, POLR1G, PRKDC, PTBP1, PUF60, RAD51,
RBM39, RFC1, RFC2, RFC3, RFC5, RIF1, RPL10A, RPL11, RPL6, RPL7A, RPL8, RPL9, RPLP0, RPLP1, RPS13, RPS27A, RPS3, RPS4X, RPS6KA3, RPS8, RRM2B, RRP1, RUVBL2, S100A9, SCAF11,
SEC16A, SF3B1, SMARCA5, SMARCC2, SMARCD3, SMC3, SNRPA1, SNRPD2, SP1, SPTY2D1, SRRM2, SSRP1, SUPT16H, SUPT6H, SV2A, TARDBP, TBL3, TCOF1, TONSL, TOP1, TOP2A, TOP2B, TRIM21, TSR1, TTN,
TUBA1B, TUBA3E, TUBB, TUBB3, TUBB4B, U2AF1, U2AF2, UIMC1, VIM, XRCC6, ZFP91, ZMYND8
